Organism: Macaca mulatta
Source: Gene Ontology annotations
Aspect: biological process
Evidence codes: IBA biological aspect of ancestor; IEA electronic annotation

Genes annotated directly (2):
- AMD1 (adenosylmethionine decarboxylase 1): involved in, IEA; IBA
- SMS: involved in, IEA; IBA

GO term: spermine biosynthetic process
The chemical reactions and pathways resulting in the formation of spermine, a polybasic amine found in human sperm, in ribosomes and in some viruses and involved in nucleic acid packaging.
Identifier: GO:0006597
Synonyms: spermine anabolism; spermine biosynthesis; spermine formation; spermine synthesis
Parent terms: is a polyamine biosynthetic process; is a spermine metabolic process
